# pseudopseudohypoparathyroidism

Organism: Rattus norvegicus
Source: Alliance of Genome Resources disease annotations
Evidence codes: IEA electronic annotation

A pseudohypoparathyroidism characterized by a lack of resistance to parathyroid hormone or other hormones along with the constellation of clinical features referred to as Albright hereditary osteodystrophy and that has material basis in a mutation resulting in loss of function of the Gs-alpha isoform of the GNAS gene on the paternal allele. This results in expression of the Gs-alpha protein only from the maternal allele.

Associated genes (1):
- Gnas (GNAS complex locus): implicated via orthology, IEA based on GNAS (Hsa), Gnas (Mmu)

Identifier: DOID:4183
Synonyms: Albright Hereditary Osteodystrophy without Multiple Hormone Resistance; normocalcemic pseudohypoparathyroidism; PPHP; Pseudopseudo Hypoparathyroidism; pseudo pseudohypoparathyroidism
Parent terms: is a pseudohypoparathyroidism
